GO0010224 response to uv b
Rattus norvegicus, miEAA, miRWalk GO mature

microRNAs (3):
rno-miR-1-3p, rno-miR-15b-5p, rno-miR-16-5p
